# Zfp41 (zinc finger protein 41)

Organism: Mus musculus
Source: DoRothEA, low-confidence levels D and E
Confidence scale: A (highest, curated) to E (lowest, predicted from motifs or co-expression)

Confidence E, positive mode of regulation (414):
Pdk2 Ccnh Rptor Ift140 Slc38a10 Klhl22 Zfp768 Nf2 Cep250 Srcap Slc25a11 Zfp740 Taf6 Jrk Fbxl18 Gna11 Rita1 Mtg2 Socs7 Taok2 Rgp1 Fem1al Rbm14 Dmap1 Tab1
Tmem94 Lrrc14 Zfp764 Rap1b Rnf123 Dnal4 Zfp319 Cyhr1 Rxra Sfxn5 Parp3 Irf4 Klc4 Cpsf7 Frat1 Ercc2 Mlycd Upf1 Abcd1 Nprl3 Zfp865 Sema4f Inpp5e Fiz1 Ppp6r2
Zfp786 Slc12a9 3110040N11Rik Tirap Smug1 Sac3d1 Sugp1 Ccdc142 Hexim2 Llgl1 Wdr81 Mlst8 Trappc12 Rpap1 Ccdc106 B4galt7 Ints1 Zfy1 Cep89 Zc3h7b Prpf31 Agbl5 Usp20 Miga2 Fastk
Ndor1 2510039O18Rik Zswim1 Abcc10 Ctbp1 Ttll11 Zfp646 Anapc2 Pip4k2b Frs3 Btbd9 Tssk6 Dennd1a Ephb6 Hif1an Ccdc61 Cactin Nkpd1 Ankrd11 Ing5 Kat14 Sdr39u1 Tmem101 Arhgef18 Dhx30
Armc7 Gtf3c1 L3mbtl2 Fancf Scaf1 Scrib Zfp446 Vmac Gga1 Mettl21a Stk25 Vps9d1 Prr12 Cabin1 Thop1 Zswim9 Vac14 Nup62 Plxnb2 Sh3bp5l Zbtb45 Tada3 Abcb8 Zfp618 Tysnd1
Hsd17b1 Rnf26 Adamts13 Tnrc18 Megf8 Iba57 Cdk20 Slc68a1 Elp5 Ino80e Ms4a4a Tm7sf2 Neurl4 Btbd2 Trim41 Cacfd1 Trmt44 Kdm4a Arhgef11 Sh2b1 Senp3 Ptdss2 Sarm1 Rfxank Clcn2
Atg9a Krabd3 Cog4 Ccdc157 Ndufa3 Rnf220 Dcaf11 Mta1 Glyr1 Dgcr8 Dyrk1b Nudcd3 Repin1 1700030K09Rik Wdr5 Lsm14b Nsd1 Slc33a2 Lysmd4 Galns Zfp362 Zfp341 Spata25 Ncapd2 Gpr137
Stk11ip Lars2 Zfp444 Ap5s1 Zc3h4 Sh3glb2 Retreg2 Fbxw9 Pygo2 Trim28 Usf2 Tonsl Tspan33 Harbi1 Poldip3 Jmjd4 Rmnd5b Ncapd3 Mrpl27 Def8 Agpat1 Tex261 Polr3h Bicra Pskh1
Wdr83 Exoc7 Nelfb Mettl13 Zfp414 Zfp777 Tspoap1 Tbc1d13 Jmjd8 Cyb561d1 Fem1a Nsun5 Crtc1 Clcn7 Tmem201 Anks6 Acad12 Cherp Tkfc Asb13 Ubl7 Ogfod3 Ctns Trrap Zfp213
Unc119 Limk1 Tmem177 Fbxl19 Amer1 Erlin2 Asb16 Dgkq Nudt16l1 Tsc2 Agrn Ehmt1 Trmt2b Ranbp3 Zfp746 Mks1 Xkr8 Usp19 Brd3os C2cd3 Ipo13 Bola1 Fam98c Trim65 Smo
Hdac11 Tigd5 Spdye4a Suox Prrc2a Mindy1 Zfp687 Peg12 Ccdc97 Eef2kmt Cplane2 Eml2 Dnajb2 Recql4 Tmem79 Them6 Maea Mllt1 Snap47 Capn10 Tarbp2 Mcrs1 Sipa1l3 Spdye4b Ubtf
Fbrs Edc4 R3hcc1 Evi5l Parp10 Smg5 Rab5a Dpp9 Arvcf Elp6 Cul9 Drosha Pkdrej Ric8a Tars2 BC024978 Poll 2310022A10Rik Arhgap33 Jade2 Ndufv3 Pcsk4 Tnfrsf14 Maz Gfer
Mrpl57 Pcnx3 Zdhhc8 Aaas Prdm11 Trappc14 Ap3d1 Zfp653 Szt2 Zfp13 Wiz Mettl25b Recql5 Gorasp1 Pld3 Tex264 Spout1 Gps1 Mblac1 Gatd1 Unk Slc27a4 Fbxl9 Mbd1 Dgcr2
Plxna1 Amdhd2 Sphk2 Gle1 Wdr24 Morn1 Six5 Zfy2 Zfp771 Tmem129 Xylt2 Atf6b Fam193a Ncdn Rnf167 Hcfc1 Ehmt2 Slc46a1 Irf2bp1 Alg12 Gpaa1 Prrt3 Ep400 Pepd Fam53a
Tor2a Brd2 Aars2 Txlna Clba1 Hexd Specc1l Tbc1d9b Naif1 Tecpr1 Cyb561a3 Tprn Herc2 Coq8b Sympk Nubp2 Mvb12b Banp Pomp Edc3 Zfp142 Scap Fan1 Pigq Ube3b
Rfx1 Acad9 Bcl9 Rab21 Hps1 Pnma8b Lrp5 Tmem203 Psen2 Tecpr2 1700003E16Rik Myg1 Tmub2 Brat1 Pkd1 Sharpin Med22 Zfp764l1 Zbtb3 Tmem250 Ankrd52 Thtpa Tom1l2 Lztr1 Pi4ka
Mthfsd Anapc5 2310011J03Rik Trappc2l Klhdc9 Acad10 Ccdc24 Dedd2 Nlrx1 Slc5a2 Tmem161a Cad Rhbdd3 Ufsp1
